Disease: cataract 11 multiple types
Species: Mus musculus
Database: Alliance of Genome Resources disease annotations
Description: A cataract that has material basis in heterozygous mutation in the PITX3 gene on chromosome 10q24.
Identifier: DOID:0110249
Synonyms: CPP4; CTPP4; CTRCT11; posterior polar cataract 11; posterior polar cataract 11 with microphthalmia and neurodevelopmental abnormalities; posterior polar cataract 4
Parent terms: is a autosomal dominant disease; is a autosomal recessive disease; is a cataract
Evidence codes: IEA electronic annotation

Associated genes (1):
- Pitx3 (paired-like homeodomain transcription factor 3): implicated via orthology, IEA based on PITX3 (Hsa)
